GO term: meiotic sister chromatid cohesion
Species: Sus scrofa
Database: Gene Ontology annotations
Description: The cell cycle process in which sister chromatids of a replicated chromosome are joined along the entire length of the chromosome during meiosis.
Identifier: GO:0051177
Parent terms: is a sister chromatid cohesion
Child terms with annotated genes: meiosis I sister chromatid cohesion (1); establishment of meiotic sister chromatid cohesion (1); meiotic sister chromatid cohesion, centromeric (5)
Aspect: biological process
Evidence codes: IBA biological aspect of ancestor; IEA electronic annotation; ISS sequence or structural similarity

Genes annotated directly (3):
- GTF2B (general transcription factor IIB): involved in, IEA
- HORMAD1 (HORMA domain containing 1): involved in, ISS; IEA
- HORMAD2 (HORMA domain containing 2): involved in, IEA

Genes annotated directly: involved in, IBA (5):
PPP2R5C PPP2R5D REC8 SGO1 SGO2

Further genes annotated to more specific terms (6):
BUB1, BUB1B, MEIKIN, PPP2R1A, PPP2R1B, STAG3
